ZNF461 (zinc finger protein 461)
Homo sapiens, ChEA3 tissue library, endocrine glands

Content: genes co-expressed with the factor in samples of this tissue

Co-expressed genes (300):
LGI1, SVOP, TRNAU1AP, CTC-539A10.7, LMNTD1, Z97634.3, TRMT10C, VSIG1, LRRC34, EXOSC6, ZNG1C, IDNK, HECW1, RPS3AP47, LY6G5C, FCRL2, CYP2F1, GPR37L1, ZNF786, THAP5, LRRC37A9P, MTND1P32, PRELID3A, RUFY2, P2RX3,
TUBAP2, FUT2BP, RP11-23E10.4, GTSF1, AKAP5, ITGA10, RPL36P2, NPAP1P3, AL353898.1, ENPP6, SELENOWP1, ZNF555, RADIL, SNIP1, TSPAN19, AC007969.5, RP11-234A1.1, AC025335.1, KCNMB1, ST13P5, RPL39L, BUD23, GALNT16, ECD, BEST2,
RIT1, CDC20B, PRR16, FADS6, ARSG, LINC03042, RP11-114H7.1, AC008686.1, NTAQ1, AL360294.1, REEP1, OTOA, RP11-295H24.3, PYHIN1, RP11-266L9.1, SMN1, RPS24P13, RP11-288H12.3, RP11-277P12.6, RP11-484L7.1, DNAJC5G, BRI3BPP1, RPS6KL1, SCN11A, FANCD2,
AARD, RPL6P25, SPEF2, TLR3, SUN3, ZNF71, RPL23AP57, RP11-65N13.6, SLC8A3, CACNG2, MGAT4EP, SLA2, FBXO6, HAMP, NNAT, ZNF429, CYLC2, MTND2P9, ACTG1P19, LAT2, DNAL1, RP11-33O4.2, RP11-290L7.5, ANKLE1, RPS4XP9,
RPL12P34, RP11-567M21.3, SPATA22, RP11-849H4.2, OR8B7P, RP11-1072N2.2, RP13-580B18.2, RP11-138H8.4, ANP32BP3, MIR1915HG, GABARAPL3, SLC25A16, TAS2R4, TMEM192, RPS3AP1, RP11-123M21.2, RP11-366M4.17, AC098831.4, HORMAD2, PAX3, ZNF490, SPO11, RPS24P17, RP11-435F13.2, AC008753.3,
RP11-349N19.2, OR8B6P, CIMIP2A, GARIN1B, RP11-560B16.5, PCDHB17P, DCAF4L2, OR13C3, OR3A1, ANGPT4, HMGA1P3, HERC2P7, ENSAP1, GNMT, DNMT3L, RPL23AP28, RP11-829H16.2, FHP1, ZNF329, SMN2, AFMID, HSPD1P11, RP3-514P16.1, FAUP2, DRGX,
HNRNPA3P12, TTC16, HOXD10, RAB33B, CXorf58, APOC1P1, RP5-1107A17.2, RP11-129B9.1, RANP4, IL10, BANF1P3, LAMB4, FLT3LG, ATP13A5, ORC6, RPS15AP12, ARHGAP42P5, RP11-193E15.4, LIN52, DDX50P2, RPS11P7, RPL23AP35, SYNGR4, MAGEA10, RPL23AP62,
RP11-192H23.4, RPSAP4, MTMR8, RP11-467L19.8, AC073055.2, PCDHB18P, CSF2RA, RPL37P6, ACTG1P20, NPM1P35, AC115617.2, RP11-603B24.1, RP11-507E23.1, RP3-399J4.2, LYPD5, SHC1P2, HTR1D, SEC11A, PRG4, DNAH9, UBTFL9, TMEM39A, SEPTIN12, PHACTR1, RP1-27O5.3,
PXDNL, DNAH3, POLR2K, AC079250.1, SUGT1P2, FOXD2, UQCC3, RPSA2, EOGT, SMC1B, TAF13, AP000687.1, BORCS5, SCGB2A2, ACTG1P14, BACH2, CCNB3P1, DPPA4, RP11-146N23.1, TERB1, GATC, AC016739.2, NELFA, CYTH4, CPPED1,
EYA1, LA16C-60G3.7, TPI1P1, BUD31, CTA-351J1.1, RPL23AP65, RPL26P30, C4orf36, CCDC28A-AS1, NPAP1P2, SPSB4, OR7E94P, AC009487.6, TBX6, RP11-6B6.3, IL12B, TPM3P9, AC108039.1, RBM18, RP11-257K9.8, RPL23AP24, PTGR1, RAD51AP2, MOGAT3, HAUS3,
RP1-89D4.1, PAGE5, RP11-592N21.1, TSSC2, ZBTB8A, GALNT4, ZNF726, RP11-529H20.3, LZIC, AL049794.1, DBNDD1, CTB-159G17.4, COPS9, CCR6, RPSAP18, KLRK1, FMO9P, RPL31P2, TRABD2A, LPAR4, SLC25A48, ZDHHC22, DRC7, RP11-43P5.1, RBM8B,
EEF1A1P19, LYPD4, TCP11, RP1-34L19.1, FBXO45, ZNF738, SACK1C, POTEH, UPB1, AC004813.1, HCCS, ACTBP14, RPLP0P6, LINC00933, OTUD6B, MSR1, RP11-177B4.1, SAG, IGSF6, SRGAP1, SLC6A20, PCDHB1, FGF23, RP11-175B9.3, KCNH6
